Organism: Xenopus laevis
Source: Alliance of Genome Resources disease annotations
Evidence codes: IEA electronic annotation

Associated genes (2):
- hpd.S (4-hydroxyphenylpyruvate dioxygenase S homeolog): implicated via orthology, IEA based on HPD (Hsa)
- hpd.L (4-hydroxyphenylpyruvate dioxygenase L homeolog): implicated via orthology, IEA based on HPD (Hsa)

Disease: tyrosinemia type III
A tyrosinemia that has material basis in deficiency of 4-hydroxyphenylpyruvate dioxygenase disrupting the break down of tyrosine.
Identifier: DOID:0050727
Synonyms: 4 hydroxyphenol pyruvic acid oxidase deficiency disease; 4-hydroxyphenylpyruvate dioxygenase deficiencies; 4-hydroxyphenylpyruvate dioxygenase deficiency; 4 hydroxyphenylpyruvate dioxygenase deficiency disease; 4-hydroxyphenylpyruvic acid oxidase deficiency; hereditary tyrosinemia, type III
Parent terms: is a tyrosinemia
